Organism: Homo sapiens
Source: Harmonizome dataset GO Biological Process Annotations
Set type: biological process
Association: gene-biological process associations from curated gene annotations
Measurement: association by literature curation

Genes (9):
- AP1M1 (adaptor related protein complex 1 subunit mu 1)
- BLOC1S3 (biogenesis of lysosomal organelles complex 1 subunit 3)
- BLOC1S6 (biogenesis of lysosomal organelles complex 1 subunit 6)
- CD63 (CD63 molecule)
- BLOC1S5 (biogenesis of lysosomal organelles complex 1 subunit 5)
- RAB38 (RAB38, member RAS oncogene family)
- RAB32 (RAB32, member RAS oncogene family)
- AP1G1 (adaptor related protein complex 1 subunit gamma 1)
- AP3D1 (adaptor related protein complex 3 subunit delta 1)

Gene list: endosome to melanosome transport
The directed movement of substances from endosomes to the melanosome, a specialised lysosome-related organelle. (Gene Ontology, GO_0035646)
Link: http://amigo.geneontology.org/amigo/term/GO:0035646
